RAF1 (Homo sapiens): relations recorded in curated interaction databases (part 3 of 3)

RAF1 interacts with PTBP1 (BioGRID) [PMID 36244648]; PTBP3 (BioGRID) [PMID 36244648]; PTCD3 (BioGRID) [PMID 36244648]; PTGES3L-AARSD1 (IntAct) [PMID 25036637]; PTRH1 (BioGRID) [PMID 36244648]; PTRH2 (BioGRID) [PMID 36244648]; PUF60 (BioGRID) [PMID 36244648]; PUM3 (BioGRID) [PMID 36244648]; PURA (BioGRID) [PMID 16364241, 36244648]; PURB (BioGRID) [PMID 36244648]; PWP1 (BioGRID) [PMID 36244648]; PYCR1 (BioGRID) [PMID 36244648]; PYM1 (BioGRID) [PMID 36244648]; QARS1 (IntAct/BioGRID) [PMID 36244648, 37045861]; QKI (BioGRID) [PMID 28806393, 36244648]; QPCTL (BioGRID) [PMID 36244648]; RAB10 (BioGRID) [PMID 36244648]; RAB14 (BioGRID) [PMID 36244648]; RAB17 (BioGRID) [PMID 36244648]; RAB18 (BioGRID) [PMID 36244648]; RAB19 (BioGRID) [PMID 36244648]; RAB1A (BioGRID) [PMID 36244648]; RAB1B (BioGRID) [PMID 36244648]; RAB21 (BioGRID) [PMID 36244648]; RAB2A (BioGRID) [PMID 34079125, 36244648].
RAF1 interacts with RAB2B (BioGRID) [PMID 36244648]; RAB43 (BioGRID) [PMID 36244648]; RAB4A (BioGRID) [PMID 34079125]; RAB5A (BioGRID) [PMID 36244648]; RAB5B (BioGRID) [PMID 36244648]; RAB5C (BioGRID) [PMID 36244648]; RAB6A (BioGRID) [PMID 36244648]; RAB7A (BioGRID) [PMID 36244648]; RAB8A (BioGRID) [PMID 36244648]; RAC1 (BioGRID) [PMID 36244648]; RACGAP1 (BioGRID) [PMID 36244648]; RACK1 (IntAct/BioGRID/HPRD) [PMID 7782277, 36244648, 37045861]; RAD23B (BioGRID) [PMID 36244648]; RAE1 (BioGRID) [PMID 36244648]; RAI14 (BioGRID) [PMID 36244648]; RALA (BioGRID) [PMID 36244648]; RALBP1 (BioGRID) [PMID 36244648]; RALGDS (DIP) [PMID 19075231]; RALY (BioGRID) [PMID 36244648]; RAMAC (BioGRID) [PMID 36244648]; RAMACL (BioGRID) [PMID 36244648]; RAN (BioGRID) [PMID 36244648]; RANBP9 (BioGRID) [PMID 16364241, 23118896, 30795516]; RAP1A (BIND/IntAct/BioGRID) [PMID 7791872, 7862125, 8756332, 9564038, 9867809, 10454553]; RAP1B (BioGRID) [PMID 36244648].
RAF1 interacts with RAP2A (BIND/BioGRID/HPRD) [PMID 9523700, 15752761, 36244648]; RARA (BioGRID) [PMID 36244648]; RARS1 (IntAct/BioGRID) [PMID 36244648, 37045861]; RASA1 (HPRD) [PMID 8084603]; RASD2 (BioGRID) [PMID 14724584, 16757351]; RASSF1 (BioGRID) [PMID 28205554]; RB1 (BIND/IntAct/BioGRID/HPRD) [PMID 9819434, 10523633, 15485920, 19058874, 21139044]; RBBP4 (BioGRID) [PMID 36244648]; RBBP8 (IntAct/BioGRID) [PMID 21988832]; RBL2 (BIND/BioGRID/HPRD) [PMID 9819434]; RBM14 (BioGRID) [PMID 36244648]; RBM15 (BioGRID) [PMID 36244648]; RBM15B (BioGRID) [PMID 36244648]; RBM17 (BioGRID) [PMID 36244648]; RBM19 (BioGRID) [PMID 36244648]; RBM23 (BioGRID) [PMID 35271311, 36244648]; RBM25 (BioGRID) [PMID 36244648]; RBM26 (BioGRID) [PMID 36244648]; RBM27 (BioGRID) [PMID 36244648]; RBM28 (BioGRID) [PMID 36244648]; RBM3 (BioGRID) [PMID 36244648]; RBM34 (IntAct/BioGRID) [PMID 36244648, 37045861]; RBM38 (BioGRID) [PMID 35271311]; RBM42 (BioGRID) [PMID 36244648]; RBM45 (BioGRID) [PMID 36244648].
RAF1 interacts with RBM47 (BioGRID) [PMID 36244648]; RBM4B (BioGRID) [PMID 36244648]; RBM5 (BioGRID) [PMID 36244648]; RBM7 (IntAct/BioGRID) [PMID 36244648, 37045861]; RBM8A (BioGRID) [PMID 36244648]; RBMS1 (BioGRID) [PMID 36244648]; RBMX (BioGRID) [PMID 36244648]; RBMX2 (BioGRID) [PMID 36244648]; RBMXL3 (BioGRID) [PMID 36244648]; RBPMS (BioGRID) [PMID 36244648]; RC3H2 (BioGRID) [PMID 36244648]; RCAN1 (IntAct) [PMID 15935327]; RCBTB1 (IntAct) [PMID 37045861]; RCC1 (BioGRID) [PMID 36244648]; RCC1L (BioGRID) [PMID 36244648]; RCL1 (BioGRID) [PMID 36244648]; RCN2 (BioGRID) [PMID 36244648]; RDH10 (BioGRID) [PMID 36244648]; RDX (BioGRID) [PMID 36244648]; REPIN1 (BioGRID) [PMID 36244648]; REPS1 (BioGRID) [PMID 36244648]; RERE (IntAct) [PMID 37045861]; RET (BioGRID) [PMID 36244648]; REXO4 (BioGRID) [PMID 36244648]; RFC1 (BioGRID) [PMID 36244648].
RAF1 interacts with RFC2 (BioGRID) [PMID 36244648]; RFC3 (BioGRID) [PMID 36244648]; RFC4 (BioGRID) [PMID 36244648]; RFXANK (IntAct/BioGRID/HPRD) [PMID 10329666, 33961781, 37045861]; RHEB (BIND/IntAct/BioGRID/HPRD) [PMID 9001246, 15150271, 15854902, 19222999, 36244648]; RHOC (BioGRID) [PMID 36244648]; RIF1 (BioGRID) [PMID 36244648]; RING1 (BioGRID) [PMID 36244648]; RIOK1 (BioGRID) [PMID 36244648]; RIOK2 (BioGRID) [PMID 36244648]; RIOX1 (BioGRID) [PMID 36244648]; RIOX2 (BioGRID) [PMID 36244648]; RIPK4 (IntAct/BioGRID) [PMID 26972000]; RMDN3 (BioGRID) [PMID 25862004]; RNASEH1 (BioGRID) [PMID 36244648]; RNASEK-C17orf49 (BioGRID) [PMID 36244648]; RNF2 (BioGRID) [PMID 36244648]; RNF41 (BioGRID) [PMID 36244648]; RNPS1 (BioGRID) [PMID 36244648]; RO60 (IntAct) [PMID 37045861]; RPA1 (BioGRID) [PMID 36244648]; RPGRIP1L (IntAct/BioGRID) [PMID 27173435]; RPL11 (IntAct) [PMID 37045861]; RPL13 (IntAct) [PMID 37045861]; RPL14 (BioGRID) [PMID 36244648].
RAF1 interacts with RPL15 (BioGRID) [PMID 36244648]; RPL17 (BioGRID) [PMID 36244648]; RPL18P4 (BioGRID) [PMID 36244648]; RPL21 (BioGRID) [PMID 36244648]; RPL30 (BioGRID) [PMID 36244648]; RPL34 (IntAct/BioGRID) [PMID 36244648, 37045861]; RPL5 (IntAct) [PMID 37045861]; RPL7 (BioGRID) [PMID 36244648]; RPL8 (IntAct) [PMID 37045861]; RPLP1 (BioGRID) [PMID 36244648]; RPLP2 (IntAct) [PMID 37045861]; RPN1 (IntAct/BioGRID) [PMID 36244648, 37045861]; RPP25L (BioGRID) [PMID 36244648]; RPP30 (BioGRID) [PMID 36244648]; RPP38 (BioGRID) [PMID 36244648]; RPS19BP1 (BioGRID) [PMID 36244648]; RPS21 (IntAct) [PMID 37045861]; RPS23 (BioGRID) [PMID 36244648]; RPS6KA3 (BioGRID) [PMID 36244648]; RPSA (IntAct) [PMID 37045861]; RPUSD3 (BioGRID) [PMID 36244648]; RRAGD (BioGRID) [PMID 36244648]; RRAS (BioGRID) [PMID 8002932, 10848612, 19805522]; RRAS2 (BIND/IntAct/BioGRID/HPRD) [PMID 10064593, 10557073, 10783161, 12620389]; RRBP1 (BioGRID) [PMID 36244648].
RAF1 interacts with RRP1 (BioGRID) [PMID 36244648]; RRP15 (BioGRID) [PMID 36244648]; RRP1B (BioGRID) [PMID 36244648]; RRP7A (BioGRID) [PMID 36244648]; RRP8 (BioGRID) [PMID 36244648]; RRS1 (BioGRID) [PMID 36244648]; RSBN1 (BioGRID) [PMID 36244648]; RSBN1L (BioGRID) [PMID 36244648]; RSL1D1 (BioGRID) [PMID 36244648]; RSRC1 (BioGRID) [PMID 36244648]; RSRC2 (BioGRID) [PMID 36244648]; RSU1 (BioGRID/HPRD) [PMID 8816460, 36244648]; RTCB (BioGRID) [PMID 36244648]; RTRAF (BioGRID) [PMID 36244648]; RUVBL1 (BioGRID) [PMID 36244648]; RUVBL2 (BioGRID) [PMID 36244648]; S100A10 (BioGRID) [PMID 36244648]; S100A8 (BioGRID) [PMID 36244648]; S100P (BioGRID) [PMID 36244648]; SAE1 (BioGRID) [PMID 36244648]; SAMHD1 (BioGRID) [PMID 36244648]; SAP18 (BioGRID) [PMID 36244648]; SAP30BP (BioGRID) [PMID 36244648]; SARS2 (BioGRID) [PMID 36244648]; SART3 (BioGRID) [PMID 36244648].
RAF1 interacts with SASS6 (IntAct) [PMID 37045861]; SBSN (BioGRID) [PMID 36244648]; SCAF1 (BioGRID) [PMID 36244648]; SCAF11 (BioGRID) [PMID 36244648]; SCAF4 (BioGRID) [PMID 36244648]; SCNN1B (BioGRID) [PMID 19380724]; SDAD1 (BioGRID) [PMID 36244648]; SDC1 (BioGRID) [PMID 36244648]; SDF4 (BioGRID) [PMID 36244648]; SEC13 (BioGRID) [PMID 36244648]; SEC16A (BioGRID) [PMID 36244648]; SEC16B (BioGRID) [PMID 36244648]; SEC23A (IntAct/BioGRID) [PMID 36244648, 37045861]; SEC23B (IntAct) [PMID 37045861]; SEC24A (IntAct) [PMID 37045861]; SEC24B (IntAct) [PMID 37045861]; SEC24C (IntAct/BioGRID) [PMID 36244648, 37045861]; SEC31A (IntAct) [PMID 37045861]; SEC61A1 (IntAct/BioGRID) [PMID 31980649, 37045861]; SEC61A2 (IntAct/BioGRID) [PMID 31980649, 37045861]; SEC61B (BioGRID) [PMID 36244648]; SEC62 (BioGRID) [PMID 36244648]; SEC63 (BioGRID) [PMID 36244648]; SECISBP2L (BioGRID) [PMID 36244648]; SELENOH (BioGRID) [PMID 36244648].
RAF1 interacts with SEPTIN9 (BioGRID) [PMID 36244648]; SERBP1 (IntAct/BioGRID) [PMID 36244648, 37045861]; SERPINA5 (BioGRID) [PMID 36244648]; SERPINB12 (BioGRID) [PMID 36244648]; SERPINE1 (BioGRID) [PMID 36244648]; SERPINH1 (IntAct/BioGRID) [PMID 32707033]; SETX (BioGRID) [PMID 36244648]; SF1 (BioGRID) [PMID 36244648]; SF3A1 (BioGRID) [PMID 36244648]; SF3B1 (BioGRID) [PMID 36244648]; SF3B2 (BioGRID) [PMID 36244648]; SF3B5 (BioGRID) [PMID 36244648]; SF3B6 (BioGRID) [PMID 36244648]; SFN (IntAct/BioGRID) [PMID 11697890, 15778465, 16041367, 16093354, 25852190, 26578655 and 3 more]; SFSWAP (BioGRID) [PMID 36244648]; SGK1 (BioGRID) [PMID 19380724, 20947508]; SH3BGRL2 (BioGRID) [PMID 36244648]; SH3BGRL3 (BioGRID) [PMID 36244648]; SH3KBP1 (BioGRID) [PMID 24167568]; SHC3 (BioGRID) [PMID 36244648]; SHFL (BioGRID) [PMID 36244648]; SHMT2 (BioGRID) [PMID 36244648]; SHOC2 (BioGRID/HPRD) [PMID 10783161, 25022756, 26519477]; SIPA1L3 (BioGRID) [PMID 36244648]; SIRT7 (BioGRID) [PMID 36244648].
RAF1 interacts with SKP1 (BioGRID) [PMID 36244648]; SLC1A5 (BioGRID) [PMID 36244648]; SLC25A1 (IntAct/BioGRID) [PMID 31980649, 36244648]; SLC25A10 (IntAct/BioGRID) [PMID 31980649]; SLC25A11 (IntAct/BioGRID) [PMID 31980649, 36244648]; SLC25A19 (BioGRID) [PMID 36244648]; SLC25A22 (IntAct/BioGRID) [PMID 31980649]; SLC25A3 (IntAct/BioGRID) [PMID 31980649, 36244648]; SLC25A5 (BioGRID) [PMID 36244648]; SLC39A7 (BioGRID) [PMID 36244648]; SLIRP (BioGRID) [PMID 36244648]; SLX9 (BioGRID) [PMID 36244648]; SMAD9 (BioGRID) [PMID 36244648]; SMARCA1 (BioGRID) [PMID 36244648]; SMARCA4 (IntAct/BioGRID) [PMID 36244648, 37045861]; SMARCA5 (BioGRID) [PMID 36244648]; SMARCAL1 (BioGRID) [PMID 36244648]; SMARCB1 (IntAct/BioGRID) [PMID 36244648, 37045861]; SMARCC1 (IntAct/BioGRID) [PMID 36244648, 37045861]; SMARCC2 (BioGRID) [PMID 36244648]; SMARCD1 (BioGRID) [PMID 36244648]; SMARCD2 (IntAct/BioGRID) [PMID 36244648, 37045861]; SMARCE1 (IntAct/BioGRID) [PMID 36244648, 37045861]; SMCHD1 (BioGRID) [PMID 36244648]; SMN1 (BioGRID) [PMID 36244648].
RAF1 interacts with SMN2 (BioGRID) [PMID 36244648]; SMNDC1 (BioGRID) [PMID 36244648]; SMOC1 (BioGRID) [PMID 36244648]; SMU1 (BioGRID) [PMID 36244648]; SNAP23 (BioGRID) [PMID 36244648]; SNIP1 (BioGRID) [PMID 36244648]; SNRNP27 (BioGRID) [PMID 36244648]; SNRNP40 (BioGRID) [PMID 36244648]; SNRNP70 (BioGRID) [PMID 36244648]; SNRPB (BioGRID) [PMID 36244648]; SNRPB2 (BioGRID) [PMID 36244648]; SNRPD1 (BioGRID) [PMID 36244648]; SNRPD2 (BioGRID) [PMID 36244648]; SNRPD3 (BioGRID) [PMID 36244648]; SNRPE (BioGRID) [PMID 36244648]; SNRPF (BioGRID) [PMID 36244648]; SNRPGP15 (BioGRID) [PMID 36244648]; SNU13 (BioGRID) [PMID 36244648]; SNW1 (BioGRID) [PMID 36244648]; SNX33 (BioGRID) [PMID 36244648]; SOD1 (BioGRID) [PMID 36244648]; SON (BioGRID) [PMID 36244648]; SPATA7 (IntAct/BioGRID) [PMID 27173435]; SPATS2 (BioGRID) [PMID 36244648]; SPATS2L (BioGRID) [PMID 36244648].
RAF1 interacts with SPCS3 (BioGRID) [PMID 36244648]; SPDYE4 (IntAct) [PMID 35016035]; SPECC1L (BioGRID) [PMID 36244648]; SPIN1 (BioGRID) [PMID 36244648]; SPMIP6 (BioGRID) [PMID 36244648]; SPOUT1 (BioGRID) [PMID 36244648]; SPRY2 (BioGRID/HPRD) [PMID 12717443]; SPRY4 (BioGRID) [PMID 12717443]; SPTAN1 (IntAct/BioGRID) [PMID 36244648, 37045861]; SPTBN1 (BioGRID) [PMID 36244648]; SPTBN2 (BioGRID) [PMID 36244648]; SPTY2D1 (BioGRID) [PMID 36244648]; SQOR (BioGRID) [PMID 36244648]; SQSTM1 (IntAct/BioGRID) [PMID 31980649, 36244648]; SRC (BioGRID/HPRD) [PMID 7517401]; SRFBP1 (BioGRID) [PMID 36244648]; SRP14 (BioGRID) [PMID 36244648]; SRP19 (BioGRID) [PMID 36244648]; SRP54 (BioGRID) [PMID 36244648]; SRP68 (BioGRID) [PMID 36244648]; SRP9 (BioGRID) [PMID 36244648]; SRPK1 (BioGRID) [PMID 36244648]; SRPK2 (BioGRID) [PMID 36244648]; SRPRA (BioGRID) [PMID 36244648]; SRPRB (BioGRID) [PMID 36244648].
RAF1 interacts with SRRM1 (BioGRID) [PMID 36244648]; SRRT (BioGRID) [PMID 36244648]; SRSF1 (BioGRID) [PMID 36244648]; SRSF10 (BioGRID) [PMID 36244648]; SRSF11 (BioGRID) [PMID 36244648]; SRSF2 (BioGRID) [PMID 36244648]; SRSF5 (BioGRID) [PMID 36244648]; SRSF7 (BioGRID) [PMID 36244648]; SRSF8 (BioGRID) [PMID 36244648]; SRSF9 (BioGRID) [PMID 36244648]; SS18L2 (IntAct/BioGRID) [PMID 26496610]; SSB (BioGRID) [PMID 36244648]; SSBP1 (BioGRID) [PMID 36244648]; SSR3 (BioGRID) [PMID 36244648]; SSR4 (IntAct/BioGRID) [PMID 36244648, 37045861]; SSRP1 (BioGRID) [PMID 36244648]; STARD9 (BioGRID) [PMID 36244648]; STAT1 (BioGRID) [PMID 36244648]; STAT3 (BioGRID) [PMID 36244648]; STAU1 (BioGRID) [PMID 36244648]; STAU2 (BioGRID) [PMID 36244648]; STIP1 (IntAct) [PMID 25036637]; STK26 (BioGRID/HPRD) [PMID 11306563]; STK3 (BIND/IntAct/DIP/BioGRID/HPRD) [PMID 15618521, 17889669, 20086174, 20212043, 24929361]; STK39 (IntAct/BioGRID) [PMID 31980649].
RAF1 interacts with STMN2 (BioGRID) [PMID 36244648]; STOM (BioGRID) [PMID 36244648]; STON2 (BioGRID) [PMID 36244648]; STRAP (IntAct/BioGRID) [PMID 36244648, 37045861]; STRBP (BioGRID) [PMID 36244648]; STUB1 (IntAct/BioGRID) [PMID 15215316, 15936278, 19011619, 22350907, 25036637, 34017080 and 1 more]; STX7 (BioGRID) [PMID 34079125]; STX8 (BioGRID) [PMID 36244648]; SUCLA2 (BioGRID) [PMID 36244648]; SUCLG1 (BioGRID) [PMID 36244648]; SUCLG2 (BioGRID) [PMID 36244648]; SUGP2 (BioGRID) [PMID 36244648]; SUGT1 (IntAct) [PMID 25036637]; SULT1A1 (BioGRID) [PMID 36244648]; SULT2A1 (BioGRID) [PMID 36244648]; SUMO3 (BioGRID) [PMID 36244648]; SUPT16H (BioGRID) [PMID 36244648]; SVIL (BioGRID) [PMID 36244648]; SYNJ2BP-COX16 (BioGRID) [PMID 36244648]; SYNPO (IntAct/BioGRID) [PMID 26496610]; TADA2B (BioGRID) [PMID 36244648]; TAF10 (BioGRID) [PMID 36244648]; TAF12 (BioGRID) [PMID 36244648]; TAF15 (BioGRID) [PMID 36244648]; TAF1B (BioGRID) [PMID 36244648].
RAF1 interacts with TAF1C (BioGRID) [PMID 36244648]; TAF1D (BioGRID) [PMID 36244648]; TAF3 (BioGRID) [PMID 36244648]; TAF9 (BioGRID) [PMID 36244648]; TAGLN2 (BioGRID) [PMID 36244648]; TALDO1 (BioGRID) [PMID 36244648]; TAOK1 (BioGRID) [PMID 36244648]; TAOK2 (BioGRID) [PMID 36244648]; TARBP2 (BioGRID) [PMID 36244648]; TARDBP (BioGRID) [PMID 36244648]; TASP1 (BioGRID) [PMID 36244648]; TAX1BP1 (BioGRID) [PMID 36244648]; TBC1D10B (BioGRID) [PMID 36244648]; TBC1D8B (BioGRID) [PMID 36244648]; TBK1 (BioGRID) [PMID 36244648]; TBXA2R (BioGRID/HPRD) [PMID 16413928]; TCAF1 (IntAct/BioGRID) [PMID 36244648, 37045861]; TCEA3 (BioGRID) [PMID 36244648]; TCERG1 (IntAct/BioGRID) [PMID 32707033, 36244648]; TCHHL1 (BioGRID) [PMID 36244648]; TCOF1 (BioGRID) [PMID 36244648]; TCP1 (IntAct/BioGRID) [PMID 31980649, 36244648, 37045861]; TEAD2 (BioGRID) [PMID 28205554]; TECR (BioGRID) [PMID 36244648]; TEFM (BioGRID) [PMID 36244648].
RAF1 interacts with TERT (BioGRID) [PMID 28205554]; TEX10 (BioGRID) [PMID 36244648]; TFAM (BioGRID) [PMID 36244648]; TFB1M (BioGRID) [PMID 36244648]; TFCP2 (BioGRID) [PMID 36244648]; TFG (BioGRID) [PMID 36244648]; TFIP11 (BioGRID) [PMID 36244648]; TFPI (BioGRID) [PMID 36244648]; TGM2 (BioGRID) [PMID 36244648]; THAP11 (BioGRID) [PMID 36244648]; THOC1 (BioGRID) [PMID 36244648]; THOC2 (BioGRID) [PMID 36244648]; THOC3 (BioGRID) [PMID 36244648]; THOC5 (BioGRID) [PMID 36244648]; THOC6 (BioGRID) [PMID 36244648]; THOC7 (BioGRID) [PMID 36244648]; THRAP3 (BioGRID) [PMID 36244648]; THYN1 (BioGRID) [PMID 36244648]; TIAL1 (BioGRID) [PMID 36244648]; TIMM23B (BioGRID) [PMID 36244648]; TIMM44 (BioGRID) [PMID 36244648]; TIMM50 (BIND/IntAct/BioGRID/HPRD) [PMID 12620389, 25852190, 31980649, 36244648, 37045861]; TIPARP (BioGRID) [PMID 35439318]; TJP1 (BioGRID) [PMID 36244648]; TJP2 (BioGRID) [PMID 36244648].
RAF1 interacts with TKFC (BioGRID) [PMID 36244648]; TKT (BioGRID) [PMID 36244648]; TLN1 (BioGRID) [PMID 36244648]; TM9SF3 (IntAct/BioGRID) [PMID 31980649]; TMA16 (BioGRID) [PMID 36244648]; TMED1 (IntAct/BioGRID) [PMID 31980649, 36244648]; TMED4 (BioGRID) [PMID 36244648]; TMED9 (BioGRID) [PMID 36244648]; TMEM161A (IntAct/BioGRID) [PMID 31980649]; TMEM237 (BioGRID) [PMID 36244648]; TMEM263 (BioGRID) [PMID 36244648]; TMEM33 (IntAct/BioGRID) [PMID 31980649, 36244648]; TMEM63B (IntAct/BioGRID) [PMID 26496610]; TMEM70 (BioGRID) [PMID 16364241]; TMEM97 (BioGRID) [PMID 36244648]; TMOD1 (BioGRID) [PMID 36244648]; TMPO (IntAct/BioGRID) [PMID 36244648, 37045861]; TNIK (BioGRID) [PMID 36244648]; TNRC6A (IntAct/BioGRID) [PMID 36244648, 37045861]; TNRC6B (IntAct/BioGRID) [PMID 36244648, 37045861]; TOE1 (BioGRID) [PMID 36244648]; TOP1 (BioGRID) [PMID 36244648]; TOX4 (BioGRID) [PMID 36244648]; TP53 (BioGRID) [PMID 36244648]; TPI1 (BioGRID) [PMID 36244648].
RAF1 interacts with TPM1 (BioGRID) [PMID 36244648]; TPM2 (BioGRID) [PMID 36244648]; TPM3 (BioGRID) [PMID 36244648]; TPM4 (BioGRID) [PMID 36244648]; TPX2 (BioGRID) [PMID 36244648]; TRA2A (BioGRID) [PMID 36244648]; TRAP1 (BioGRID) [PMID 36244648]; TRAPPC2 (BioGRID) [PMID 35271311]; TRAPPC2B (BioGRID) [PMID 35271311]; TRIM14 (BioGRID) [PMID 36244648]; TRIM21 (IntAct) [PMID 37045861]; TRIM25 (BioGRID) [PMID 29117863, 36244648]; TRIM28 (BioGRID) [PMID 29917268]; TRIM3 (BioGRID) [PMID 36244648]; TRIM56 (BioGRID) [PMID 36244648]; TRIM66 (BioGRID) [PMID 31753913]; TRIM67 (BioGRID) [PMID 36215168]; TRIM71 (BioGRID) [PMID 36244648]; TRIP12 (BioGRID) [PMID 36244648]; TRIP4 (BioGRID) [PMID 36244648]; TRIR (BioGRID) [PMID 36244648]; TRMT10C (BioGRID) [PMID 36244648]; TRMT1L (IntAct) [PMID 37045861]; TRMT2A (IntAct) [PMID 37045861]; TRMT6 (BioGRID) [PMID 36244648].
RAF1 interacts with TRMT61A (BioGRID) [PMID 36244648]; TRMU (BioGRID) [PMID 36244648]; TRNAU1AP (BioGRID) [PMID 36244648]; TRPM1 (BioGRID) [PMID 36244648]; TRPM2 (BioGRID) [PMID 36244648]; TRPT1 (BioGRID) [PMID 36244648]; TRUB1 (BioGRID) [PMID 36244648]; TRUB2 (BioGRID) [PMID 36244648]; TSC22D3 (BioGRID/HPRD) [PMID 12391160, 19380724]; TSFM (BioGRID) [PMID 36244648]; TSR1 (BioGRID) [PMID 36244648]; TSSC4 (BioGRID) [PMID 36244648]; TTF1 (BioGRID) [PMID 36244648]; TUBA4A (IntAct/BioGRID) [PMID 31980649]; TUBA8 (BioGRID) [PMID 36244648]; TUBB (IntAct/BioGRID) [PMID 31980649]; TUBB3 (IntAct/BioGRID) [PMID 31980649]; TUBB4A (IntAct/BioGRID) [PMID 31980649]; TUBB4B (IntAct/BioGRID) [PMID 31980649]; TUBB6 (IntAct/BioGRID) [PMID 31980649]; TUBG1 (IntAct/BioGRID) [PMID 31980649]; TUBG2 (IntAct/BioGRID) [PMID 31980649]; TUBGCP3 (IntAct/BioGRID) [PMID 32707033, 36244648]; TUFM (BioGRID) [PMID 36244648]; TUT7 (IntAct/BioGRID) [PMID 36244648, 37045861].
RAF1 interacts with TXLNA (BioGRID) [PMID 36244648]; TXN (IntAct) [PMID 37045861]; TXNDC5 (BioGRID) [PMID 36244648]; U2AF1 (BioGRID) [PMID 36244648]; U2AF2 (BioGRID) [PMID 36244648]; UACA (BioGRID) [PMID 36244648]; UBAP2 (BioGRID) [PMID 36244648]; UBAP2L (BioGRID) [PMID 36244648]; UBE2D2 (BioGRID) [PMID 11676916]; UBE2I (BioGRID) [PMID 36244648]; UBE2N (BioGRID) [PMID 36244648]; UBE2NL (BioGRID) [PMID 36244648]; UBE2V1 (BioGRID) [PMID 36244648]; UBE4B (IntAct) [PMID 37045861]; UCHL5 (BioGRID) [PMID 36244648]; UGDH (BioGRID) [PMID 36244648]; UHRF1 (BioGRID) [PMID 36244648]; UMPS (BioGRID) [PMID 36244648]; UNC13B (BioGRID) [PMID 36244648]; UNC45A (BioGRID) [PMID 36244648]; UPF1 (BioGRID) [PMID 36244648]; UPF2 (BioGRID) [PMID 36244648]; UPF3B (BioGRID) [PMID 36244648]; UQCRC2 (IntAct/BioGRID) [PMID 36244648, 37045861]; UQCRFS1P1 (BioGRID) [PMID 36244648].
RAF1 interacts with USO1 (BioGRID) [PMID 36244648]; USP10 (BioGRID) [PMID 36244648]; USP12 (BioGRID) [PMID 36244648]; USP7 (BioGRID) [PMID 35948545]; UTP18 (IntAct) [PMID 37045861]; VAPA (BioGRID) [PMID 36244648]; VAPB (BioGRID) [PMID 36244648]; VARS1 (BioGRID) [PMID 36244648]; VARS2 (BioGRID) [PMID 36244648]; VAV1 (BioGRID/HPRD) [PMID 8900182]; VCP (IntAct/BioGRID) [PMID 23383273, 36244648, 37045861]; VDAC1 (BioGRID/HPRD) [PMID 12079506, 36244648]; VDAC2 (BioGRID) [PMID 36244648]; VDAC3 (BioGRID) [PMID 36244648]; VEZF1 (BioGRID) [PMID 36244648]; VIL1 (BioGRID) [PMID 36244648]; VIM (BioGRID) [PMID 36244648]; VIRMA (BioGRID) [PMID 36244648]; VPS18 (IntAct/BioGRID) [PMID 32707033]; VRK2 (BioGRID) [PMID 36244648]; VRK3 (BioGRID) [PMID 36244648]; VSNL1 (BioGRID) [PMID 36244648]; VTN (BioGRID) [PMID 36244648]; VWA8 (BioGRID) [PMID 36244648]; WBP11 (BioGRID) [PMID 36244648].
RAF1 interacts with WDR12 (BioGRID) [PMID 36244648]; WDR3 (BioGRID) [PMID 36244648]; WDR33 (BioGRID) [PMID 36244648]; WDR36 (BioGRID) [PMID 36244648]; WDR43 (BioGRID) [PMID 36244648]; WDR5 (IntAct/BioGRID) [PMID 36244648, 37045861]; WDR55 (BioGRID) [PMID 36244648]; WDR6 (IntAct/BioGRID) [PMID 32707033, 36244648]; WDR74 (BioGRID) [PMID 36244648]; WDR76 (BioGRID) [PMID 36244648]; WDR77 (BioGRID) [PMID 36244648]; WDR82 (BioGRID) [PMID 36244648]; WDR83 (BioGRID) [PMID 15118098, 36244648]; WEE2-AS1 (BioGRID) [PMID 36168628]; WFS1 (BioGRID) [PMID 36244648]; WIPF2 (BioGRID) [PMID 36244648]; WRAP53 (BioGRID) [PMID 36244648]; WRN (BioGRID) [PMID 36244648]; WWP2 (BioGRID) [PMID 36244648]; XAB2 (BioGRID) [PMID 36244648]; XIAP (IntAct/BioGRID) [PMID 16964381, 19011619, 25241761]; XPC (BioGRID) [PMID 36244648]; XPO1 (IntAct/BioGRID) [PMID 26673895, 37045861]; XRCC1 (BioGRID) [PMID 36244648]; XRCC5 (BioGRID) [PMID 36244648].
RAF1 interacts with XRCC6 (BioGRID) [PMID 36244648]; YBX1 (BioGRID) [PMID 36244648]; YBX3 (BioGRID) [PMID 36244648]; YLPM1 (BioGRID) [PMID 36244648]; YTHDF1 (BioGRID) [PMID 36244648]; YTHDF2 (IntAct/BioGRID) [PMID 36244648, 37045861]; YTHDF3 (IntAct/BioGRID) [PMID 36244648, 37045861]; YWHAB (BIND/IntAct/DIP/BioGRID/HPRD) [PMID 7644510, 7882972, 7935795, 8085158, 8702721, 10620507 and 16 more]; YWHAE (BIND/IntAct/BioGRID/HPRD) [PMID 7644510, 8702721, 11697890, 16041367, 16093354, 17979178 and 8 more]; YWHAG (IntAct/BioGRID/HPRD) [PMID 8702721, 10433554, 10620507, 11697890, 16041367, 16093354 and 10 more]; YWHAH (IntAct/BioGRID/HPRD) [PMID 8702721, 10620507, 11697890, 11969417, 16041367, 16093354 and 10 more]; YWHAQ (IntAct/BioGRID) [PMID 7479742, 7760835, 8663231, 10620507, 10757792, 11697890 and 13 more]; YWHAZ (BIND/IntAct/DIP/BioGRID/HPRD) [PMID 7559537, 7628630, 7935795, 7939632, 8085158, 8601312 and 25 more]; YY1 (IntAct/BioGRID) [PMID 21988832]; ZC3H15 (IntAct) [PMID 37045861]; ZCCHC17 (BioGRID) [PMID 36244648]; ZFP91 (BioGRID) [PMID 36244648]; ZNF207 (BioGRID) [PMID 36244648]; ZNF326 (BioGRID) [PMID 36244648]; ZNF451 (BioGRID) [PMID 36244648]; ZNF574 (BioGRID) [PMID 36244648]; ZNF608 (IntAct) [PMID 37045861]; ZNG1F (BioGRID) [PMID 36244648]; ZNRD2 (BioGRID) [PMID 33961781].
RAF1 is in a complex with AURKA (CORUM) [PMID 28177880]; BRAF (CORUM) [PMID 16364920, 17979178, 18332145]; CNKSR1 (CORUM) [PMID 15845549]; GNG2 (CORUM) [PMID 7782277]; HRAS (CORUM) [PMID 9253109, 16364920, 17097148, 28177880]; KSR1 (CORUM) [PMID 17979178, 18332145]; MAP2K1 (CORUM) [PMID 17979178, 18332145]; PIN1 (CORUM) [PMID 15664191]; PPP2CB (CORUM) [PMID 15664191]; PPP2R1A (CORUM) [PMID 15664191]; PPP2R2A (CORUM) [PMID 15664191]; RACK1 (CORUM) [PMID 7782277]; SRC (CORUM) [PMID 15845549]; YWHAE (CORUM) [PMID 17097148, 17979178]; YWHAZ (CORUM) [PMID 17097148, 18332145].